histamine receptor activity
Caenorhabditis elegans, Gene Ontology annotations

Combining with histamine to initiate a change in cell activity. Histamine is a physiologically active amine, found in plant and animal tissue and released from mast cells as part of an allergic reaction in humans.

Identifier: GO:0004969
Parent terms: is a G protein-coupled amine receptor activity
Aspect: molecular function
Evidence codes: IBA biological aspect of ancestor

Genes annotated directly (1):
- dop-5 (G-protein coupled receptors family 1 profile domain-containing protein): enables, IBA
